Epistaxis
Homo sapiens, Human Phenotype Ontology gene annotations

Epistaxis, or nosebleed, refers to a hemorrhage localized in the nose.

Identifier: HP:0000421
Synonyms: Bloody nose; Frequent nosebleeds; Nasal haemorrhage; Nasal hemorrhage; Nose bleed; Nose bleeding
Parent terms: is a Abnormality of the nose; is a Abnormal bleeding
Child terms with annotated genes: Spontaneous, recurrent epistaxis (18)

Genes with this phenotype in their diseases (110):
- ACTN1 (actinin alpha 1): platelet-type bleeding disorder 15 (OMIM:615193, 2/13); Autosomal dominant macrothrombocytopenia (ORPHA:140957, occasional)
- ACVRL1 (activin A receptor like type 1): Hereditary hemorrhagic telangiectasia (ORPHA:774, very frequent)
- ANO6 (anoctamin 6): Scott syndrome (ORPHA:806, frequent)
- APOLD1 (apolipoprotein L domain containing 1): bleeding disorder, vascular-type (OMIM:620715, 1/1)
- ATP8B1 (ATPase phospholipid transporting 8B1): progressive familial intrahepatic cholestasis type 1 (OMIM:211600, 17/31)
- ATXN7L3 (ataxin 7 like 3): Harel-Tora neurodevelopmental syndrome (OMIM:621377, 1/1)
- BCOR (BCL6 corepressor): Acute promyelocytic leukemia (ORPHA:520, frequent)
- BLOC1S3 (biogenesis of lysosomal organelles complex 1 subunit 3): Hermansky-Pudlak syndrome 8 (OMIM:614077, 1/6)
- BLOC1S5 (biogenesis of lysosomal organelles complex 1 subunit 5): Hermansky-Pudlak syndrome 11 (OMIM:619172, 2/2)
- CACNA1D (calcium voltage-gated channel subunit alpha1 D): Primary hyperaldosteronism-seizures-neurological abnormalities syndrome (ORPHA:369929, occasional)
- CDC42BPB (CDC42 binding protein kinase beta): Chilton-Okur-Chung neurodevelopmental syndrome (OMIM:619841, 1/13)
- CEBPE (CCAAT enhancer binding protein epsilon): immunodeficiency 108 (OMIM:260570, 3/3)
- CLCN2 (chloride voltage-gated channel 2): Familial hyperaldosteronism type II (ORPHA:404, occasional)
- CTLA4 (cytotoxic T-lymphocyte associated protein 4): Granulomatosis with polyangiitis (ORPHA:900, very frequent)
- CYP11B1 (cytochrome P450 family 11 subfamily B member 1): Familial hyperaldosteronism type I (ORPHA:403, occasional)
- CYP11B2 (cytochrome P450 family 11 subfamily B member 2): Familial hyperaldosteronism type I (ORPHA:403, occasional)
- DTNBP1 (dystrobrevin binding protein 1): Hermansky-Pudlak syndrome 7 (OMIM:614076, 1/1)
- ENG (endoglin): Hereditary hemorrhagic telangiectasia (ORPHA:774, very frequent)
- EPOR (erythropoietin receptor): Primary familial and congenital erythrocytosis (ORPHA:90042, very frequent)
- ETV6 (ETS variant transcription factor 6): thrombocytopenia 5 (OMIM:616216)
- F10 (coagulation factor X): congenital factor X deficiency (OMIM:227600); Congenital factor X deficiency (ORPHA:328, frequent)
- F11 (coagulation factor XI): Congenital factor XI deficiency (ORPHA:329, frequent)
- F13A1 (coagulation factor XIII A chain): factor XIII, A subunit, deficiency of (OMIM:613225); Congenital factor XIII deficiency (ORPHA:331, occasional)
- F13B (coagulation factor XIII B chain): Congenital factor XIII deficiency (ORPHA:331, occasional)
- F2 (coagulation factor II, thrombin): Congenital factor II deficiency (ORPHA:325, frequent); congenital prothrombin deficiency (OMIM:613679)
- F5 (coagulation factor V): Congenital factor V deficiency (ORPHA:326, frequent); congenital factor V deficiency (OMIM:227400)
- F7 (coagulation factor VII): Congenital factor VII deficiency (ORPHA:327, frequent); congenital factor VII deficiency (OMIM:227500, 1/1)
- F8 (coagulation factor VIII): Bleeding disorder in hemophilia A carriers (ORPHA:177926, frequent); hemophilia A (OMIM:306700, 21/151); Severe hemophilia A (ORPHA:169802, frequent)
- F9 (coagulation factor IX): hemophilia B (OMIM:306900, 7/31)
- FCGR2C (Fc gamma receptor IIc (gene/pseudogene)): Immune thrombocytopenia (ORPHA:3002, occasional)
- FERMT3 (FERM domain containing kindlin 3): leukocyte adhesion deficiency 3 (OMIM:612840, occasional)
- FGA (fibrinogen alpha chain): congenital afibrinogenemia (OMIM:202400, 3/10); Familial afibrinogenemia (ORPHA:98880, very frequent); Familial dysfibrinogenemia (ORPHA:98881, very frequent); 1 more
- FGB (fibrinogen beta chain): congenital afibrinogenemia (OMIM:202400, 3/10); Familial afibrinogenemia (ORPHA:98880, very frequent); Familial dysfibrinogenemia (ORPHA:98881, very frequent); 1 more
- FGG (fibrinogen gamma chain): congenital afibrinogenemia (OMIM:202400, 3/10); Familial afibrinogenemia (ORPHA:98880, very frequent); Familial dysfibrinogenemia (ORPHA:98881, very frequent); 1 more
- FIP1L1 (factor interacting with PAPOLA and CPSF1): Acute promyelocytic leukemia (ORPHA:520, frequent)
- GALE (UDP-galactose-4-epimerase): thrombocytopenia 13, syndromic (OMIM:620776, 3/4)
- GATA1 (GATA binding protein 1): thrombocytopenia, X-linked, with or without dyserythropoietic anemia (OMIM:300367); beta-thalassemia-X-linked thrombocytopenia syndrome (OMIM:314050)
- GBA1 (glucosylceramidase beta 1): Gaucher disease type I (OMIM:230800)
- GDF2 (growth differentiation factor 2): Hereditary hemorrhagic telangiectasia (ORPHA:774, very frequent)
- GFI1B (growth factor independent 1B transcriptional repressor): Autosomal dominant macrothrombocytopenia (ORPHA:140957, occasional); platelet-type bleeding disorder 17 (OMIM:187900, 8/8)
- GGCX (gamma-glutamyl carboxylase): Hereditary combined deficiency of vitamin K-dependent clotting factors (ORPHA:98434, occasional); vitamin K-dependent clotting factors, combined deficiency of, type 1 (OMIM:277450); body skin hyperlaxity due to vitamin K-dependent coagulation factor deficiency (OMIM:610842, 1/1)
- GIMAP5 (GTPase, IMAP family member 5): portal hypertension, noncirrhotic, 2 (OMIM:619463, 1/9)
- GNE (glucosamine (UDP-N-acetyl)-2-epimerase/N-acetylmannosamine kinase): thrombocytopenia 12 with or without myopathy (OMIM:620757, 6/11)
- GP1BA (glycoprotein Ib platelet subunit alpha): Bernard-Soulier syndrome, type A2, autosomal dominant (OMIM:153670, 2/3); Autosomal dominant macrothrombocytopenia (ORPHA:140957, occasional); Bernard-Soulier syndrome (OMIM:231200)
- GP1BB (glycoprotein Ib platelet subunit beta): Autosomal dominant macrothrombocytopenia (ORPHA:140957, occasional); Bernard-Soulier syndrome (OMIM:231200)
- GP6 (glycoprotein VI platelet): platelet-type bleeding disorder 11 (OMIM:614201)
- GP9 (glycoprotein IX platelet): Bernard-Soulier syndrome (OMIM:231200)
- HLA-B (major histocompatibility complex, class I, B): Giant cell arteritis (ORPHA:397, occasional)
- HLA-DPA1 (major histocompatibility complex, class II, DP alpha 1): Granulomatosis with polyangiitis (ORPHA:900, very frequent)
- HLA-DPB1 (major histocompatibility complex, class II, DP beta 1): Granulomatosis with polyangiitis (ORPHA:900, very frequent)
- HLA-DRB1 (major histocompatibility complex, class II, DR beta 1): Giant cell arteritis (ORPHA:397, occasional)
- HMOX1 (heme oxygenase 1): heme oxygenase 1 deficiency (OMIM:614034, 1/1)
- HPS1 (HPS1 biogenesis of lysosomal organelles complex 3 subunit 1): Hermansky-Pudlak syndrome 1 (OMIM:203300)
- HPS4 (HPS4 biogenesis of lysosomal organelles complex 3 subunit 2): Hermansky-Pudlak syndrome 4 (OMIM:614073, 5/7)
- HPS5 (HPS5 biogenesis of lysosomal organelles complex 2 subunit 2): Hermansky-Pudlak syndrome 5 (OMIM:614074, 2/4)
- HPS6 (HPS6 biogenesis of lysosomal organelles complex 2 subunit 3): Hermansky-Pudlak syndrome 6 (OMIM:614075, 2/4)
- IFNG (interferon gamma): Idiopathic aplastic anemia (ORPHA:88, occasional)
- IRF2BP2 (interferon regulatory factor 2 binding protein 2): Acute promyelocytic leukemia (ORPHA:520, frequent)
- ITGA2B (integrin subunit alpha 2b): Glanzmann thrombasthenia 1 (OMIM:273800, 1/1); Autosomal dominant macrothrombocytopenia (ORPHA:140957, occasional)
- ITGB3 (integrin subunit beta 3): Autosomal dominant macrothrombocytopenia (ORPHA:140957, occasional); Glanzmann thrombasthenia 2 (OMIM:619267)
- JAK2 (Janus kinase 2): Polycythemia vera (ORPHA:729, very frequent)
- KCNJ5 (potassium inwardly rectifying channel subfamily J member 5): Familial hyperaldosteronism type III (ORPHA:251274, occasional)
- LAMA3 (laminin subunit alpha 3): Laryngo-onycho-cutaneous syndrome (ORPHA:2407, occasional)
- LMAN1 (lectin, mannose binding 1): Combined deficiency of factor V and factor VIII (ORPHA:35909, frequent)
- LMX1B (LIM homeobox transcription factor 1 beta): 9q33.3q34.11 microdeletion syndrome (ORPHA:495818, frequent)
- LYST (lysosomal trafficking regulator): Chédiak-Higashi syndrome (ORPHA:167, occasional); Attenuated Chédiak-Higashi syndrome (ORPHA:352723, very frequent)
- MARK2 (microtubule affinity regulating kinase 2): autosomal dominant intellectual developmental disorder 76 (OMIM:621285, 1/1)
- MCFD2 (multiple coagulation factor deficiency 2, ER cargo receptor complex subunit): factor 5 and Factor VIII, combined deficiency of, 2 (OMIM:613625); Combined deficiency of factor V and factor VIII (ORPHA:35909, frequent)
- MYD88 (MYD88 innate immune signal transduction adaptor): Waldenström macroglobulinemia (ORPHA:33226, occasional)
- MYH9 (myosin heavy chain 9): macrothrombocytopenia and granulocyte inclusions with or without nephritis or sensorineural hearing loss (OMIM:155100)
- NABP1 (nucleic acid binding protein 1): Acute promyelocytic leukemia (ORPHA:520, frequent)
- NBEAL2 (neurobeachin like 2): gray platelet syndrome (OMIM:139090); Gray platelet syndrome (ORPHA:721, frequent)
- NPM1 (nucleophosmin 1): Acute promyelocytic leukemia (ORPHA:520, frequent)
- NUMA1 (nuclear mitotic apparatus protein 1): Acute promyelocytic leukemia (ORPHA:520, frequent)
- OAS2 (2'-5'-oligoadenylate synthetase 2): autoimmune interstitial lung, joint, and kidney disease (OMIM:621409, 1/1)
- P2RY12 (purinergic receptor P2Y12): platelet-type bleeding disorder 8 (OMIM:609821)
- P4HA2 (prolyl 4-hydroxylase subunit alpha 2): Giant cell arteritis (ORPHA:397, occasional)
- PLAU (plasminogen activator, urokinase): Quebec platelet disorder (OMIM:601709)
- PLCG1 (phospholipase C gamma 1): immune dysregulation, autoimmunity, and autoinflammation (OMIM:620514, 1/1)
- PML (PML nuclear body scaffold): Acute promyelocytic leukemia (ORPHA:520, frequent)
- PRF1 (perforin 1): Idiopathic aplastic anemia (ORPHA:88, occasional)
- PRKACG (protein kinase cAMP-activated catalytic subunit gamma): platelet-type bleeding disorder 19 (OMIM:616176, 2/2)
- PRKAR1A (protein kinase cAMP-dependent type I regulatory subunit alpha): Acute promyelocytic leukemia (ORPHA:520, frequent)
- PRTN3 (proteinase 3): Granulomatosis with polyangiitis (ORPHA:900, very frequent)
- PTPN22 (protein tyrosine phosphatase non-receptor type 22): Giant cell arteritis (ORPHA:397, occasional); Granulomatosis with polyangiitis (ORPHA:900, very frequent)
- RARA (retinoic acid receptor alpha): Acute promyelocytic leukemia (ORPHA:520, frequent)
- RASGRP2 (RAS guanyl releasing protein 2): platelet-type bleeding disorder 18 (OMIM:615888, 3/3)
- RUNX1 (RUNX family transcription factor 1): hereditary thrombocytopenia and hematological cancer predisposition syndrome associated with RUNX1 (OMIM:601399)
- SBDS (SBDS ribosome maturation factor): Idiopathic aplastic anemia (ORPHA:88, occasional)
- SERPINE1 (serpin family E member 1): Congenital plasminogen activator inhibitor type 1 deficiency (ORPHA:465, occasional)
- SLC37A4 (solute carrier family 37 member 4): Glycogen storage disease due to glucose-6-phosphatase deficiency type Ib (ORPHA:79259, occasional)
- SLFN14 (schlafen family member 14): platelet-type bleeding disorder 20 (OMIM:616913)
- SMAD4 (SMAD family member 4): juvenile polyposis/hereditary hemorrhagic telangiectasia syndrome (OMIM:175050, 9/14); Hereditary hemorrhagic telangiectasia (ORPHA:774, very frequent)
- SOX17 (SRY-box transcription factor 17): primary pulmonary hypertension 7 (OMIM:621248, 1/3)
- STAT3 (signal transducer and activator of transcription 3): Acute promyelocytic leukemia (ORPHA:520, frequent)
- STAT5B (signal transducer and activator of transcription 5B): Acute promyelocytic leukemia (ORPHA:520, frequent)
- STIM1 (stromal interaction molecule 1): Stormorken syndrome (OMIM:185070, 4/6)
- STXBP1 (syntaxin binding protein 1): 9q33.3q34.11 microdeletion syndrome (ORPHA:495818, frequent)
- TBL1XR1 (TBL1X/Y related 1): Acute promyelocytic leukemia (ORPHA:520, frequent)
- TBXA2R (thromboxane A2 receptor): bleeding disorder, platelet-type, 13, susceptibility to (OMIM:614009, 1/1)
- TERC (telomerase RNA component): Idiopathic aplastic anemia (ORPHA:88, occasional)
- TERT (telomerase reverse transcriptase): Idiopathic aplastic anemia (ORPHA:88, occasional)
- TPM4 (tropomyosin 4): Autosomal dominant macrothrombocytopenia (ORPHA:140957, occasional)
- TRPM7 (transient receptor potential cation channel subfamily M member 7): Autosomal dominant macrothrombocytopenia (ORPHA:140957, occasional)
- TUBA8 (tubulin alpha 8): Autosomal dominant macrothrombocytopenia (ORPHA:140957, occasional)
- TUBB1 (tubulin beta 1 class VI): Autosomal dominant macrothrombocytopenia (ORPHA:140957, occasional)
- VKORC1 (vitamin K epoxide reductase complex subunit 1): Hereditary combined deficiency of vitamin K-dependent clotting factors (ORPHA:98434, occasional)
- VWF (von Willebrand factor): von Willebrand disease 1 (OMIM:193400, 8/12); von Willebrand disease 2 (OMIM:613554); von Willebrand disease 3 (OMIM:277480)
- WAS (WASP actin nucleation promoting factor): Wiskott-Aldrich syndrome (OMIM:301000); Wiskott-Aldrich syndrome (ORPHA:906, occasional); thrombocytopenia 1 (OMIM:313900)
- ZBTB16 (zinc finger and BTB domain containing 16): Acute promyelocytic leukemia (ORPHA:520, frequent)

Genes in whose patients this phenotype was looked for and not seen (1):
- FYB1 (FYN binding protein 1): thrombocytopenia 3 (OMIM:273900, 0/5)

Further genes annotated to more specific terms (4):
DHRS3 HPS3 PTPRJ SRC
